tRNA pseudouridine synthesis
Drosophila melanogaster, Gene Ontology annotations

The intramolecular conversion of uridine to pseudouridine in a tRNA molecule.

Identifier: GO:0031119
Parent terms: is a pseudouridine synthesis; is a tRNA modification
Child terms with annotated genes: mitochondrial tRNA pseudouridine synthesis (2)
Aspect: biological process
Evidence codes: IBA biological aspect of ancestor; IEA electronic annotation; IMP mutant phenotype

Genes annotated directly (5):
- CG3045 (uncharacterized protein): involved in, IBA
- CG34140 (uncharacterized protein): involved in, IBA
- Pus1 (Pseudouridine synthase 1): involved in, IEA; IBA
- Pus10 (Pseudouridine synthase 10): involved in, IBA; IEA
- Pus7 (Pseudouridine synthase 7): involved in, IMP PMID:30526862

Further genes annotated to more specific terms (1):
CG7849
